# Obstruction of the superior vena cava

Organism: Homo sapiens
Source: Human Phenotype Ontology gene annotations

Blockage of blood flow through the superior vena cava (SVC). Because the venous drainage from the upper extremities, upper thorax and head is obstructed, SVC obstruction presents with symptoms related to engorgement of these areas. Both the degree of SVC compromise and the extent of collateral veins determine the varied clinical presentation, which can be as mild as slight facial and upper extremity edema or as dire as intracranial swelling, seizures, hemodynamic instability and tracheal obstruction.

Genes with this phenotype in their diseases (2):
- PRKCD (protein kinase C delta): autoimmune lymphoproliferative syndrome, type III caused by mutation in PRKCD (OMIM:615559, 1/1)
- BAP1 (BRCA1 associated deubiquitinase 1): Pleural mesothelioma (ORPHA:50251, occasional)

Identifier: HP:0031041
Synonyms: Superior vena cava obstruction
Parent terms: is a Abnormal superior vena cava morphology
